Organism: Homo sapiens
Source: CellMarker 2.0
Tissue: Peripheral blood
Condition: normal

Marker genes (3):
- MS4A1 (membrane spanning 4-domains A1): reported as CD20; experiment (PMID 31552044)
- CD27 (CD27 molecule): experiment (PMID 31552044)
- IgG: experiment (PMID 31552044)

Cell type: IgG memory B cell, Peripheral blood
Cell Ontology: CL:0000979
Papers: Flow Cytometric-Based Analysis of Defects in Lymphocyte Differentiation and Function Due to Inborn Errors of Immunity. Frontiers in immunology 2019 (PMID 31552044)
